Organism: Homo sapiens
Source: MSigDB 2026.2.Hs, GO cellular component

Members (27):
APOA1, APOA2, APOA4, APOA5, APOB, APOC1, APOC2, APOC3, APOC4, APOE, APOH, APOL1, APOM, APP, BIN1, CETP, CLU, DBI, HPR, LCAT, LPA, PCYOX1, PEX3, PLA2G7, PLTP,
PON1, SELENOS

Gene list: GOCC_PROTEIN_LIPID_COMPLEX
protein-lipid complex
Exact source: GO:0032994
